GO term: positive regulation of protein transport
Species: Mus musculus
Database: Gene Ontology annotations
Description: Any process that activates or increases the frequency, rate or extent of the directed movement of a protein into, out of or within a cell, or between cells, by means of some agent such as a transporter or pore.
Identifier: GO:0051222
Synonyms: up regulation of protein transport; up-regulation of protein transport; upregulation of protein transport
Parent terms: is a positive regulation of transport; is a regulation of protein transport; is a positive regulation of protein localization; is a positive regulation of establishment of protein localization
Regulates: positively regulates protein transport
Child terms with annotated genes: positive regulation of Golgi to plasma membrane protein transport (5); positive regulation of protein secretion (192); positive regulation of intracellular protein transport (103); positive regulation of lipoprotein transport (6); positive regulation of retrograde protein transport, ER to cytosol (3); positive regulation of protein import (4); positive regulation of ubiquitin-dependent endocytosis (2)
Aspect: biological process
Further genes annotated only to more specific terms: 304
Evidence codes: IEA electronic annotation; ISO sequence orthology; ISS sequence or structural similarity

Genes annotated directly (6):
- Src (src proto-oncogene, non-receptor tyrosine kinase): involved in, ISO
- Prkcz (protein kinase C, zeta): involved in, ISO
- Gper1 (G protein-coupled estrogen receptor 1): involved in, IEA
- Chp1 (calcineurin-like EF hand protein 1): involved in, ISS
- Tnf (tumor necrosis factor): involved in, ISO; IEA
- Lrp1 (low density lipoprotein receptor-related protein 1): involved in, ISO
